# TG(18:0/20:4(5Z,8Z,11Z,14Z)/20:3n6)

Organism: Homo sapiens
Source: Harmonizome dataset HMDB Metabolites of Enzymes
Set type: metabolite
Association: protein-metabolite associations by manual literature curation
Measurement: association by literature curation

Genes (34):
APOA1, APOA4, APOA5, APOB, APOC3, APOE, CD36, CEL, CES1, CETP, CPT1A, CPT1B, CPT2, DGAT1, DGAT2, LIPA, LIPC, LIPE, LIPF, LIPG, LPL, MGLL, MOGAT1, MOGAT2, MOGAT3,
MTTP, P4HB, PLB1, PNLIP, PNLIPRP1, PNLIPRP2, PNPLA3, PNPLA4, SLC27A1

Link: http://www.hmdb.ca/metabolites/HMDB45196
